Organism: Macaca mulatta
Source: Gene Ontology annotations
Aspect: molecular function
Evidence codes: IEA electronic annotation

Genes annotated directly (2):
- ADH5: enables, IEA
- ALDH9A1: enables, IEA

GO term: formaldehyde dehydrogenase (NAD+) activity
Catalysis of the reaction: formaldehyde + H2O + NAD+ = formate + 2 H+ + NADH.
Identifier: GO:0018467
Synonyms: glutathione-independent formaldehyde dehydrogenase activity
Parent terms: is a aldehyde dehydrogenase (NAD+) activity
